Transcription factor: NAIF1 (nuclear apoptosis inducing factor 1)
Species: Homo sapiens
Database: ChEA3 tissue library, all tissues
Content: genes co-expressed with the factor in samples of this tissue

Co-expressed genes (300):
GH1, LGR6, RP11-613M10.9, L34079.2, RP11-667F9.1, FARP1, UNC93B6, RP11-713C19.2, C11orf42, RP11-302B13.5, CTD-2060C23.1, GOLGA8UP, MYL12BP2, RP11-500M8.6, AC069368.3, VEZF1P1, CCNL1, UBE2Q2P1, RP11-766H1.1, RAD51L3-RFFL, RP11-227D13.2, ALG14, RP11-198M15.1, FTH1P7, NBPF17P,
RBM14-RBM4, TLR6, HIGD1AP1, RPS23P8, CPAMD8, CACNB3, CTD-2319I12.10, HNRNPUL2-BSCL2, DDI2, AC084219.2, AC111155.1, AC005795.1, ADCY9, Z97634.3, WFDC8, CH507-9B2.9, FAM131A, PDIA3P1, SUMO2P1, PGK1P2, RPL12P15, HNRNPA1P16, SHANK1, ZRSR2, TNFSF12,
JAK1, RP11-305B6.1, SIRPB1, BRDT, RP2, VSTM1, KICS2, KPTN, LTBP3, AC009065.1, ANP32A, ZBTB4, INO80C, GPR85, MYH4, FRG1, ZNF26, TMED10P1, PPTC7, ZNF75A, RP11-124D2.7, GAPDHP40, GAPDHP75, GRPEL2P2, GAPDHP15,
GAPDHP52, TRIM34, GAPDHP28, RP11-543E8.2, RPL34P33, ADAMTSL5, GAPDHP59, TMED10P2, GAPDHP36, NAMPTP1, ANXA2P2, RPL22P11, MTND5P10, TAS2R63P, AC007016.3, RP11-347H15.2, RPS23P7, GAPDHP67, MTRNR2L13, GAPDHP39, LPO, EEF1A1P27, RP11-378G13.2, RPSAP25, GAPDHP64,
GAPDHP44, SLC35E4, GAPDHP21, FCGR2A, RPL7P5, RNF141, RP5-837J1.1, TAS2R19, GAPDHP63, GAPDHP73, FADS3, RP11-92C4.4, RP11-215P8.1, GAPDHP61, GAPDHP71, RP11-293I14.2, MYH13, GAPDHP38, GAPDHP2, RP11-347C18.1, FGF8, RP1-146I3.1, RP4-569D19.5, AC111200.2, ATP6V0A2,
IKBKGP1, RPSAP23, MRM1, GAPDHP69, RP11-334L9.1, OTUD6B, FRG1KP, SPRY2, CYP1A2, NSMCE2, RP11-313E4.1, RPS15AP25, RPL19P14, AC068137.13, SHLD2P1, NONOP2, BAGE2, RP11-624J6.2, KLHL33, VTI1A, HACE1, SVIL2P, RP11-113I24.1, TNRC6B, NLRP2,
RPL35P5, RPSAP31, RPS15AP9, DCUN1D3, AHDC1, PIGX, TMEM161BP1, PPP1R18, SPOPL, XKR8, SLC67A2, TAF15, GP5, PGBD4, ADAM1B, RPL10L, RP11-369G6.2, C8orf76, ASXL2, OPA3, RPSAP28, MAP3K11, TPI1P1, ZNF491, ARID3A,
PDGFA, ADAT2, AP000295.9, GNB1L, CNKSR2, AC114755.4, GAPDHP65, AC092573.2, FKBPL, RP11-305L7.5, GAPDHP42, CACNG2, CTC-398G3.2, ACTG1P21, GAPDHP1, CLEC4D, PDE1B, TRIM38, RPL4P3, DDX50P1, MAML3, EEF1A1P24, RP11-204K16.1, ZHX1-C8orf76, ABCG8,
MAT2B, RP11-538P18.1, AC073055.2, RPL18P13, HINT3, PFN1P1, NPM1P49, STK4, AC108039.1, ELAVL1, RPS7P11, E2F4, LGALS3, COX6CP16, RP11-379K17.5, AC009487.6, BMX, HVCN1, ZFP91-CNTF, RP11-175P13.3, POLR2C, PPP2R5A, RMND5B, MYCBP, PRR23C,
MSTN, CH17-64J14.4, GCA, FAM151B, RP11-408P14.1, GAPDHP62, BORCS8, SENP2, ZNF383, IFIT1B, RP11-111M22.2, RP11-345J4.3, NLRP12, COX6CP10, RP11-343B5.1, RPL17P51, FYB1, RP11-531F16.3, GTF2F1, PNO1, C5AR2, S100A6, DTX3L, BACH1, UBE2K,
CLYBL, SIAE, DOCK8, KB-1205A7.1, NUP160, POFUT3, EIF2S2, RP11-10G12.2, RPL29P24, ZIK1P1, WDR73, ACTMAP, APBB1IP, AC092569.2, NUDT13, LTB4R, TRIM39, DGKG, GNG10, CYB561D1, ADAM1A, RPL30P2, CFLAR, METTL8, ZNF71,
AC069542.1, GPR27, CELF2, TRMT44, FTH1P11, FAABTP, SNRPGP8, RNF166, CR1, CIAO3, PRKAR1AP1, AC006445.6, SRPK2, RP13-93L13.2, MOB3A, GAB2, FCAR, LRMDA, OGFR, LA16C-3G11.7, SYK, ERAL1, CNTNAP3, RPS4XP17, RP11-109P14.8
